GO term: positive regulation of mitochondrial membrane potential
Species: Drosophila melanogaster
Database: Gene Ontology annotations
Description: Any process that activates or increases the frequency, rate or extent of establishment or extent of a mitochondrial membrane potential, the electric potential existing across any mitochondrial membrane arising from charges in the membrane itself and from the charges present in the media on either side of the membrane.
Identifier: GO:0010918
Synonyms: elevation of mitochondrial membrane potential
Parent terms: is a positive regulation of membrane potential; is a regulation of mitochondrial membrane potential
Aspect: biological process
Evidence codes: IMP mutant phenotype

Genes annotated directly (1):
- Hsc70-5 (Heat shock protein 70 cognate 5): involved in, IMP PMID:24998521
